Disease: Progressive Muscular Atrophy
Species: Homo sapiens
Database: DisGeNET, all sources
UMLS: C0917981
Class: Disease or Syndrome

Score 0.3 or more (3):
SMN1, SMN2, TRPV4

Score below 0.1, mostly text-mined (13):
- AIRE (autoimmune regulator)
- AR (androgen receptor)
- BDNF (brain derived neurotrophic factor)
- CTSC (cathepsin C)
- IGFALS (insulin like growth factor binding protein acid labile subunit)
- STMN1 (stathmin 1)
- SNRPN (small nuclear ribonucleoprotein polypeptide N)
- SOD1 (superoxide dismutase 1)
- VCP (valosin containing protein)
- SNURF (SNRPN upstream open reading frame)
- TARDBP (TAR DNA binding protein)
- SCYL1 (SCY1 like pseudokinase 1)
- C9orf72 (C9orf72-SMCR8 complex subunit)
